DNA packaging (GO:0006323)
Drosophila melanogaster, FlyEnrichr library GO Biological Process 2018

Set type: genes annotated to a Gene Ontology biological process

Genes (35):
- Acf (ATP-dependent chromatin assembly factor large subunit)
- aurB (aurora B)
- baf (barrier to autointegration factor)
- ball (ballchen)
- barr (barren)
- Caf1-55 (Chromatin assembly factor 1, p55 subunit)
- Cap-D2 (CAP-D2 condensin subunit)
- Cap-G (Chromosome associated protein G)
- Cdc45 (Cell division cycle 45)
- Dp1 (Dodeca-satellite-binding protein 1)
- fs(1)Ya (female sterile (1) Young arrest)
- glu (gluon)
- gwl (greatwall)
- HDAC1 (Histone deacetylase 1)
- MBD-like (Methyl-CpG binding domain protein-like)
- Mcm10 (Minichromosome maintenance 10)
- Mcm2 (Minichromosome maintenance 2)
- Mcm5 (Minichromosome maintenance 5)
- mei-41 (meiotic 41)
- Mi-2 (Mi-2)
- MTA1-like (Metastasis associated 1-like)
- Myb (Myb oncogene-like)
- Nipped-B (Nipped-B)
- okr (okra)
- Orc2 (Origin recognition complex subunit 2)
- Pp1-87B (Protein phosphatase 1 at 87B)
- Psf2 (Partner of Sld Five 2)
- Set8 (SET domain containing 8)
- SkpA (SKP1-related A)
- SMC2 (Structural maintenance of chromosomes 2)
- spn-B (spindle B)
- Su(var)2-10 (Suppressor of variegation 2-10)
- Top1 (Topoisomerase 1)
- Top2 (Topoisomerase 2)
- Trl (Trithorax-like)
